Organism: Homo sapiens
Source: miEAA, NPInter mature

microRNAs (2):
- hsa-miR-3147
- hsa-miR-3180-3p

microRNA set: HPD
